TMEM214 (Homo sapiens): relations recorded in curated interaction databases

TMEM214 interacts with ADPGK (IntAct/BioGRID) [PMID 28514442, 33961781]; ARSG (IntAct/BioGRID) [PMID 28514442, 33961781]; ARSL (BioGRID) [PMID 33961781]; ASGR2 (IntAct/BioGRID) [PMID 26186194, 28514442, 33961781]; ATP2A1 (BioGRID) [PMID 34079125]; BCAP31 (BioGRID) [PMID 34079125]; BRD2 (BioGRID) [PMID 30554943]; BRDT (BioGRID) [PMID 30554943]; BTN2A1 (BioGRID) [PMID 26186194]; C1orf210 (BioGRID) [PMID 33961781]; C9orf78 (BioGRID) [PMID 35241646]; CA9 (BioGRID) [PMID 28692057]; CCDC107 (IntAct/BioGRID) [PMID 28514442, 33961781]; CCDC47 (BioGRID) [PMID 35271311]; CCDC6 (BioGRID) [PMID 33961781]; CD27 (BioGRID) [PMID 26186194]; CD8B (BioGRID) [PMID 33961781]; CDC42 (BioGRID) [PMID 31871319]; CFTR (IntAct) [PMID 36012204]; CIT (BioGRID) [PMID 31586073]; CKAP4 (BioGRID) [PMID 34079125]; CLEC4E (BioGRID) [PMID 33961781]; CRELD1 (BioGRID) [PMID 33961781]; CSGALNACT1 (IntAct/BioGRID) [PMID 26186194, 28514442, 33961781]; CSGALNACT2 (IntAct/BioGRID) [PMID 28514442, 33961781].
TMEM214 interacts with DERL1 (BioGRID) [PMID 34079125]; DLK1 (IntAct/BioGRID) [PMID 26186194, 28514442, 33961781]; DNAJC1 (BioGRID) [PMID 33957083]; DNAJC5 (BioGRID) [PMID 33961781]; DPEP1 (IntAct/BioGRID) [PMID 28514442, 33961781]; DPM2 (BioGRID) [PMID 33961781]; EFNA4 (BioGRID) [PMID 33961781]; ELOVL5 (BioGRID) [PMID 34079125]; EMD (BioGRID) [PMID 34079125]; ESR1 (IntAct/BioGRID) [PMID 31527615]; FAM234A (BioGRID) [PMID 33961781]; FAM234B (IntAct/BioGRID) [PMID 28514442, 33961781]; FBXO6 (BioGRID) [PMID 22268729]; FKBP8 (BioGRID) [PMID 32877691]; GJD3 (BioGRID) [PMID 34079125]; GPC1 (IntAct/BioGRID) [PMID 28514442, 33961781]; H4C1 (BioGRID) [PMID 30804502]; H4C11 (BioGRID) [PMID 30804502]; H4C12 (BioGRID) [PMID 30804502]; H4C13 (BioGRID) [PMID 30804502]; H4C14 (BioGRID) [PMID 30804502]; H4C15 (BioGRID) [PMID 30804502]; H4C16 (BioGRID) [PMID 30804502]; H4C2 (BioGRID) [PMID 30804502]; H4C3 (BioGRID) [PMID 30804502].
TMEM214 interacts with H4C4 (BioGRID) [PMID 30804502]; H4C5 (BioGRID) [PMID 30804502]; H4C6 (BioGRID) [PMID 30804502]; H4C8 (BioGRID) [PMID 30804502]; H4C9 (BioGRID) [PMID 30804502]; HLA-DQA1 (BioGRID) [PMID 26186194, 28514442, 33961781]; HLA-DRA (BioGRID) [PMID 33961781]; HMOX2 (IntAct/BioGRID) [PMID 26186194, 28514442, 33961781]; HNRNPH1 (BioGRID) [PMID 26760575]; HS3ST2 (IntAct/BioGRID) [PMID 28514442, 33961781]; HSD17B11 (BioGRID) [PMID 34079125]; HSD3B7 (BioGRID) [PMID 34079125]; JUN (IntAct) [PMID 25609649]; KCNA2 (BioGRID) [PMID 33961781]; KCNJ2 (IntAct) [PMID 32541000]; KIR3DL2 (IntAct/BioGRID) [PMID 28514442, 33961781]; KPNB1 (IntAct/BioGRID) [PMID 26496610]; KRAS (IntAct/BioGRID) [PMID 30194290]; LDLRAD1 (BioGRID) [PMID 33961781]; LMBR1L (BioGRID) [PMID 31073040]; LMNA (BioGRID) [PMID 32344865, 34079125]; LMNB1 (BioGRID) [PMID 34079125]; LNPK (BioGRID) [PMID 34079125]; LRRC17 (BioGRID) [PMID 33961781]; LRRC59 (BioGRID) [PMID 32788342, 34079125].
TMEM214 interacts with LSM1 (BIND/IntAct/BioGRID/HPRD) [PMID 15231747]; LYPD3 (IntAct/BioGRID) [PMID 26186194, 28514442, 33961781]; LYPD6 (IntAct/BioGRID) [PMID 26186194, 28514442, 33961781]; MKI67 (IntAct/BioGRID) [PMID 26949251]; MPPE1 (IntAct/BioGRID) [PMID 28514442, 33961781]; NCLN (BioGRID) [PMID 35271311]; NHLRC3 (BioGRID) [PMID 33961781]; NKX2-1 (BioGRID) [PMID 28192407]; NPC1 (BioGRID) [PMID 33144569]; NR3C1 (BioGRID) [PMID 35124280]; NRAS (IntAct/BioGRID) [PMID 30194290]; NUP107 (IntAct/BioGRID) [PMID 26496610]; NUP153 (IntAct/BioGRID) [PMID 26496610]; NUP155 (BioGRID) [PMID 34079125]; NUP35 (BioGRID) [PMID 24927568, 32344865]; NUP43 (BioGRID) [PMID 26912792, 32344865]; ODAD4 (BioGRID) [PMID 33961781]; OPCML (IntAct/BioGRID) [PMID 28514442, 33961781]; OTULINL (BioGRID) [PMID 31056421]; PCM1 (BioGRID) [PMID 33961781]; PJA1 (BioGRID) [PMID 21461837]; PLEKHA4 (BioGRID) [PMID 31091453]; PSIP1 (IntAct/BioGRID) [PMID 30021884]; PTPN1 (BioGRID) [PMID 32877691]; PTPRN (IntAct/BioGRID) [PMID 27432908, 28514442, 33961781].
TMEM214 interacts with PXMP2 (BioGRID) [PMID 34079125]; RAB7A (BioGRID) [PMID 34432599]; RAC2 (BioGRID) [PMID 31871319]; RBM18 (BioGRID) [PMID 33961781]; RET (BioGRID) [PMID 33961781]; RHOA (BioGRID) [PMID 31871319]; RHOC (BioGRID) [PMID 31871319]; RHOD (BioGRID) [PMID 31871319]; RHOF (BioGRID) [PMID 31871319]; RMDN3 (BioGRID) [PMID 32877691]; RNF4 (BioGRID) [PMID 29180619]; RPN1 (BioGRID) [PMID 34079125]; RPN2 (BioGRID) [PMID 34079125]; RPRM (BioGRID) [PMID 33961781]; RUSF1 (IntAct/BioGRID) [PMID 28514442, 33961781]; SEC61B (BioGRID) [PMID 32788342, 34079125]; SEC62 (BioGRID) [PMID 34079125]; SEC63 (BioGRID) [PMID 33957083]; SEH1L (IntAct/BioGRID) [PMID 26496610]; SEMA7A (IntAct/BioGRID) [PMID 28514442, 33961781]; SLC25A46 (BioGRID) [PMID 32877691]; SPINT2 (BioGRID) [PMID 26186194]; SPRING1 (BioGRID) [PMID 33961781]; SSR1 (BioGRID) [PMID 34079125]; ST7 (BioGRID) [PMID 29395067].
TMEM214 interacts with STIM1 (BioGRID) [PMID 34079125]; STS (IntAct/BioGRID) [PMID 28514442, 33961781]; STX4 (BioGRID) [PMID 34079125]; TCTN2 (IntAct/BioGRID) [PMID 26638075]; TCTN3 (IntAct/BioGRID) [PMID 26638075]; TGFA (BioGRID) [PMID 33961781]; TGOLN2 (BioGRID) [PMID 35696571]; TIPARP (BioGRID) [PMID 35439318]; TLR1 (IntAct/BioGRID) [PMID 28514442, 33961781]; TLR10 (BioGRID) [PMID 33961781]; TLR2 (IntAct/BioGRID) [PMID 28514442, 33961781]; TMEM179B (BioGRID) [PMID 33961781]; TMEM216 (IntAct/BioGRID) [PMID 26638075]; TMEM258 (BioGRID) [PMID 33961781]; TMPO (BioGRID) [PMID 34079125]; TMPRSS11B (BioGRID) [PMID 34709727]; TMPRSS5 (BioGRID) [PMID 26186194]; TMT1A (BioGRID) [PMID 34079125]; TNFRSF10A (BioGRID) [PMID 33961781]; TNFRSF10B (IntAct/BioGRID) [PMID 26186194, 28514442, 33961781]; TNFRSF10C (BioGRID) [PMID 33961781]; TRIM25 (BioGRID) [PMID 29117863]; TRIM67 (BioGRID) [PMID 36215168]; TTYH1 (BioGRID) [PMID 33961781]; UBE2I (IntAct/BioGRID) [PMID 26496610].
TMEM214 interacts with UPK1A (IntAct/BioGRID) [PMID 28514442]; WDR5 (BioGRID) [PMID 33022573]; ZACN (IntAct/BioGRID) [PMID 26186194, 28514442, 33961781]; ZBTB24 (BioGRID) [PMID 33961781]; ZC4H2 (BioGRID) [PMID 33961781]; ZRANB1 (BioGRID) [PMID 35944360].